GO term: isoprenoid binding
Species: Xenopus tropicalis
Database: Gene Ontology annotations
Description: Binding to an isoprenoid compound, isoprene (2-methylbuta-1,3-diene) or compounds containing or derived from linked isoprene (3-methyl-2-butenylene) residues.
Identifier: GO:0019840
Parent terms: is a lipid binding
Child terms with annotated genes: retinoid binding (7)
Aspect: molecular function
Evidence codes: ISS sequence or structural similarity

Genes annotated directly (1):
- coq9 (coenzyme Q9): enables, ISS

Further genes annotated to more specific terms (7):
crabp1, crabp2, opn5, rbp1, rbp3, rbp4, rbp4l
